endolysosome membrane
Homo sapiens, miEAA, miRPathDB GO Cellular component mature

microRNAs (6):
- hsa-miR-199a-5p
- hsa-miR-34a-5p
- hsa-miR-6782-5p
- hsa-miR-744-5p
- hsa-miR-92a-3p
- hsa-miR-92b-3p
